Set: citrulline metabolic process
Species: Homo sapiens
Database: Harmonizome dataset GO Biological Process Annotations 2023
Description: The chemical reactions and pathways involving citrulline, N5-carbamoyl-L-ornithine, an alpha amino acid not found in proteins. (Gene Ontology, GO_0000052)
Link: http://amigo.geneontology.org/amigo/term/GO_0000052
Set type: biological process
Association: gene-biological process associations from curated gene annotations
Measurement: association by literature curation

Genes (7):
ALDH18A1, ASS1, CAD, CPS1, DDAH1, DDAH2, OTC
